lymphoma
Rattus norvegicus, Alliance of Genome Resources disease annotations

A hematologic cancer that affects lymphocytes that reside in the lymphatic system and in blood-forming organs.

Identifier: DOID:0060058
Synonyms: germinoblastic sarcoma; germinoblastic sarcomas; germinoblastoma; germinoblastomas; lymphoid cancer; lymphomas
Parent terms: is a lymphatic system cancer; is a lymphoproliferative syndrome; is a hematologic cancer; is a Neoplasms by Histologic Type
Child terms with annotated genes: non-Hodgkin lymphoma (235); B-cell acute lymphoblastic leukemia (62); lymphoid leukemia (211); chronic lymphocytic leukemia (21); testicular lymphoma (1); central nervous system lymphoma (4); Hodgkin's lymphoma (14); gastrointestinal lymphoma (1)
Further genes annotated only to more specific terms: 314
Evidence codes: IEA electronic annotation; IMP mutant phenotype

Associated genes (11):
- Mad1l1 (mitotic arrest deficient 1 like 1): implicated via orthology, IEA based on MAD1L1 (Hsa)
- Malt1 (MALT1 paracaspase): implicated via orthology, IEA based on MALT1 (Hsa)
- Hmga1 (high mobility group AT-hook 1): implicated via orthology, IEA based on Hmga1 (Mmu)
- Hspa1a (heat shock protein family A (Hsp70) member 1A): implicated, IMP PMID:11781660
- Ubiad1 (UbiA prenyltransferase domain containing 1): implicated via orthology, IEA based on heix (Dme)
- Pafah1b2 (platelet-activating factor acetylhydrolase 1b, catalytic subunit 2): implicated via orthology, IEA based on PAFAH1B2 (Hsa)
- Atm (ATM serine/threonine kinase): implicated, IMP PMID:27895165; IMP PMID:28007901; IMP (Atm<em1Kyo>) PMID:28007901; 1 more
- Rela (RELA proto-oncogene, NF-kB subunit): implicated via orthology, IEA based on RELA (Hsa)
- Psmb9 (proteasome 20S subunit beta 9): implicated via orthology, IEA based on PSMB9 (Hsa)
- Stat5b (signal transducer and activator of transcription 5B): implicated via orthology, IEA based on STAT5B (Hsa)
- Chd4 (chromodomain helicase DNA binding protein 4): implicated via orthology, IEA based on CHD4 (Hsa)
